# choreatic disease

Organism: Drosophila melanogaster
Source: Alliance of Genome Resources disease annotations
Evidence codes: IEA electronic annotation

A movement disease characterized by brief, semi-directed, irregular movements that not repetitive or rhythmic, but appear to flow from one muscle to the next.

Associated genes (2):
- scro (scarecrow): implicated via orthology, IEA based on NKX2-1 (Hsa)
- Vps13 (Vacuolar protein sorting 13): implicated via orthology, IEA based on VPS13A (Hsa)

Further genes annotated to more specific terms (87):
Dop1R1, Atg18b, Cip4, Drice, CrebB, slo, CG13601, Tbp, Git, TFAM, CG3061, Atg18a, ewg, CG5001, Hsp110, Ace, CG4757, Synd, GluRIIB, CG4313, Kdm5, yps, Grik, Nca, egg,
Eaat2, porin, Sirt1, DnaJ-1, park, Sin3A, Fim, Gss1, CG11155, Parp1, nej, Jhedup, cnc, Hsc70-4, CG43999, AMPKalpha, Dcp-1, Cyt-c-p, Prosbeta1, Marf, clumsy, FoxP, milt, CG30156, mt:CoII,
Gs2, Gss2, key, Hip14, E2f1, GluRIID, mt:ND3, Ask1, sNPF-R, CalpA, PolG2, Cat, Spn, Itpr, Est-P, Nmdar2, Timp, CatB, srl, KaiR1D, VAChT, Cyt-c-d, Atf-2, CG43998, CG32409,
Gs1, Tre1, Gabat, CG14715, GluRIIE, Gpxl, Decay, Hsf, B52, jp, Pde9, htt

Identifier: DOID:12859
Synonyms: BCH; benign hereditary chorea; benign hereditary choreas; BHC; Chorea; Chorea Disorder
Parent terms: is a movement disease; is a Dyskinesias
Child terms with annotated genes: neuroacanthocytosis (1); paroxysmal nonkinesigenic dyskinesia 3 (1); mitochondrial DNA depletion syndrome 16B (1); Huntington's disease-like 2 (1); 3-methylglutaconic aciduria type 3 (3); Huntington's disease (81)
